# Rhabdomyosarcoma embryonal

Organism: Homo sapiens
Source: Enrichr library Rare Diseases GeneRIF Gene Lists
Set type: genes associated with a disease
Resource: https://www.ncbi.nlm.nih.gov/gene/about-generif

Genes (156):
CRKL, PMAIP1, CHRNA1, NOTCH3, YAP1, WNT3A, IGFBP2, HDAC4, MAP2K1, NAMPT, CXCR3, CDK1, AKT1, MDM2, FEM1A, SOS1, GPC3, CAV3, EPHB4, PDPN, SGCA, CDK4, NCOA1, BMP4, FSHMD1A,
AP2B1, EZH2, MYOG, NELL1, PTPN11, NOG, YES1, FGFR1, MET, TDP1, ENG, CAV1, KRAS, DLK1, FOXF1, RAF1, FGFR3, FOXO1, KCNA3, EPO, KIT, COL3A1, PARP1, IGF1R, LMO4,
LEF1, MIR206, IGF2, CCNB1, GLI1, MEG3, CRX, PAX8, DICER1, ELMO1, CDH3, DUX4L1, NRAS, PAX3, HMOX1, TSPAN31, ACKR3, EFNB2, MIR27A, BUB1B, MCL1, WT1, SMAD4, ATM, CD248,
SOX10, HRAS, MDM4, PAX5, SALL4, VGLL2, HPSE, JUP, CCND2, RASGRF1, TCF3, MYOD1, ROR1, KLRK1, PAX7, SMYD1, SNAI1, CAVIN4, MAPK8, MTOR, JARID2, VEGFA, FBXO32, YBX1, IL4,
MAP2K2, TP53, AGER, FBN2, CCND1, PTCH1, NR0B1, MAP2K4, IGF2BP2, FGFR2, DAG1, HMGA2, TBXT, PDPK1, FGFR4, CD226, EPHA3, PLK1, PAX2, STIM2, ALK, CHRNG, MYC, EPOR, MIR204,
RMST, NCOA2, BRAF, CXCL12, APEX1, CXCL11, PIK3CA, FOXM1, RB1, CTNNB1, NEU2, EWSR1, SPRY1, MCF2, ILK, FRZB, PROM1, MIR214, DMD, MYCN, CXCR4, MYB, KCNA5, NES, WWTR1,
EGFR, HGF, MEF2D, AMER1, ACTL6A, DNMT3B
